# Cancer Gene Census, role not stated

Organism: Homo sapiens
Source: COSMIC

Genes (43):
- CRNKL1 (crooked neck pre-mRNA splicing factor 1): tier 2; base cell carcinoma
- ZNF429 (zinc finger protein 429): tier 2; GBM
- EPHA7 (EPH receptor A7): tier 2; CRC, melanoma
- FAM47C (family with sequence similarity 47 member C): tier 2; melanoma, clear cell sarcoma of soft parts, SCLC
- FLNA (filamin A): tier 2; phyllodes tumour of the breast
- GTF2I (general transcription factor IIi): tier 2; thymoma
- ECT2L (epithelial cell transforming 2 like): tier 2; ETP ALL
- GOLPH3 (golgi phosphoprotein 3): tier 2; breast cancer, NSCLC, ovarian cancer
- SUB1 (SUB1 regulator of transcription): tier 2; lung cancer
- CBLC (Cbl proto-oncogene C): tier 2; cervical SCC, malignant melanoma
- TSHR (thyroid stimulating hormone receptor): tier 2; toxic thyroid adenoma, thyroid gland follicular carcinoma
- NR2F2 (nuclear receptor subfamily 2 group F member 2): tier 2; endometrioid carcinoma, soft-tissue sarcoma
- DCAF12L2 (DDB1 and CUL4 associated factor 12 like 2): tier 2; CRC
- EIF1AX (eukaryotic translation initiation factor 1A X-linked): tier 2; uveal melanoma, thyroid cancer (PDTC and ATC), low grade serous ovarian cancer
- DCC (DCC netrin 1 receptor): tier 2; CRC, melanoma, SCC
- MB21D2 (Mab-21 domain containing 2): tier 2; lung cancer
- FAM135B (family with sequence similarity 135 member B): tier 2; SCLC
- GSK3B (glycogen synthase kinase 3 beta): tier 2; endometrial cancer
- NBEA (neurobeachin): tier 2; large intestine carcinoma, multiple myeloma; partners PVT1
- RGPD3 (RANBP2 like and GRIP domain containing 3): tier 2; endometrioid adenocarcinoma
- CTNND1 (catenin delta 1): tier 2; large intestine carcinoma
- PRPF40B (pre-mRNA processing factor 40B): tier 2; melanoma, colon carcinoma, MDS
- PCBP1 (poly(rC) binding protein 1): tier 2; CRC
- BCLAF1 (BCL2 associated transcription factor 1): tier 2; melanoma, SCC
- FADD (Fas associated via death domain): tier 2; breast cancer, HNSCC
- MUC6 (mucin 6, oligomeric mucus/gel-forming (gene/pseudogene)): tier 2; gastric cancer
- PRKCB (protein kinase C beta): tier 2; adult T-cell lymphoma-leukaemia
- POLR2A (RNA polymerase II subunit A): tier 2; meningioma
- CNBD1 (cyclic nucleotide binding domain containing 1): tier 2; gastric cancer, colon cancer
- FAT3 (FAT atypical cadherin 3): tier 2; SCC, colon adenocarcinoma, gastric adenocarcinoma
- ZNF479 (zinc finger protein 479): tier 2; lung cancer, bladder carcinoma, prostate carcinoma
- ISX (intestine specific homeobox): tier 2; melanoma
- PMS1 (PMS1 homolog 1, mismatch repair system component): tier 2; hereditary non-polyposis colorectal cancer
- ASPM (assembly factor for spindle microtubules): tier 2; breast cancer, lung cancer, endometrial cancer, melanoma; nevoid basal cell carcinoma syndrome
- ITGAV (integrin subunit alpha V): tier 2; large intestine carcinoma
- BMP5 (bone morphogenetic protein 5): tier 2; melanoma
- CD209 (CD209 molecule): tier 2; prostate carcinoma
- ANK1 (ankyrin 1): tier 2; CCRCC
- CYP2C8 (cytochrome P450 family 2 subfamily C member 8): tier 2; melanoma
- EPHA3 (EPH receptor A3): tier 2; lung cancer, CRC, melanoma
- FKBP9 (FKBP prolyl isomerase 9): tier 2; glioma
- PIK3R3 (phosphoinositide-3-kinase regulatory subunit 3): tier 2; epithelial ovarian cancer, glioblastoma, pancreatic ductal adenocarcinoma
- RGS7 (regulator of G protein signaling 7): tier 2; melanoma
